GO term: iodide peroxidase activity
Species: Sus scrofa
Database: Gene Ontology annotations
Description: Catalysis of the reactions: (1) 2 iodide + H2O2 + 2 H+ = diiodine + 2 H2O; (2) [thyroglobulin]-L-tyrosine + iodide + H2O2 + H+ = [thyroglobulin]-3-iodo-L-tyrosine + 2 H2O; (3) [thyroglobulin]-3-iodo-L-tyrosine + iodide + H2O2 + H+ = [thyroglobulin]-3,5-diiodo-L-tyrosine + 2 H2O; (4) 2 [thyroglobulin]-3,5-diiodo-L-tyrosine + H2O2 = [thyroglobulin]-L-thyroxine + [thyroglobulin]-dehydroalanine + 2 H2O; (5) [thyroglobulin]-3-iodo-L-tyrosine + [thyroglobulin]-3,5-diiodo-L-tyrosine + H2O2 = [thyroglobulin]-3,3',5-triiodo-L-thyronine + [thyroglobulin]-dehydroalanine + 2 H2O.
Identifier: GO:0004447
Parent terms: is a haloperoxidase activity
Aspect: molecular function
Evidence codes: IBA biological aspect of ancestor; IDA direct assay; IEA electronic annotation

Genes annotated directly (1):
- TPO (thyroid peroxidase): enables, IDA PMID:12387814; IEA; IBA
